# ZNF586 (zinc finger protein 586)

Organism: Homo sapiens
Source: ChEA3, GTEx co-expression library
Content: the 300 genes whose expression follows the factor's most closely across GTEx samples

Co-expressed genes (300):
ZNF394, UBALD2, RELT, H2BC4, RAC2, GPSM3, SP110, ADGRG3, RHOG, LILRB3, GMIP, HBB, WAS, QTGAL, SIRPB1, MEFV, LYN, SNX20, NCF2, NUTM2B-AS1, USP15, CXorf38, VAV1, PPCDC, ADAM8,
FGD3, BIN2, DOK3, SLC15A4, HBA2, GRK6, MCTP2, PELATON, CYTIP, ARL11, TMEM71, C19orf38, GPR141, RIPOR2, H3-3A, SH2B2, CD300A, LINC00528, LSP1, PIK3CG, APBB1IP, AGO2, PSTPIP1, LAPTM5, RGL4,
TREM1, FCAR, IRF2, ARRB2, CEACAM3, ZDHHC18, CFLAR-AS1, FAM157A, LAT2, CD300LF, RNF149, LRRC25, PADI4, RGS19, AP5B1, PGS1, FPR2, CD53, TNFSF13B, SPI1, FERMT3, CLEC4A, ACAP1, LINC00937, CEACAM21,
RASGRP4, LCP1, DNTTIP1, IL2RG, SAMSN1, SNORD89, NCF4, BACC1, CYB5R4, SIGLEC7, RIN3, LILRA6, TLR1, MXD3, EVI2B, NCF1C, GPR65, STK17B, TASL, BST1, HSPBAP1, FGR, ADGRE2, RNASEK, SIGLEC5,
IL18RAP, APOBR, PSTPIP2, ARHGAP25, RARA-AS1, FRAT2, VTI1A, PIK3R5, LUCAT1, CDA, GPR132, NCF1, ITGB2-AS1, TNFSF8, FYB1, ADGRE3, MOB3A, GRAP2, AOAH, PRAM1, R3HDM4, CYTH4, MSL3, IL10RB, CSF2RA,
UBR5-DT, ARHGAP30, TLR6, TREML3P, C5AR2, OSCAR, HCK, PIAS1, ZNF230, CFP, C1orf162, NCR1, BIN3, SLC16A3, MYO1F, MYD88, NCF1B, TNFRSF10C, PLEK, APOBEC3A, MED11, S100Z, ST8SIA4, TBXAS1, ITGAM,
PILRA, NMI, ARHGAP9, THEMIS2, LITAF, MPPE1, RPS6KA1, CCDC22, BCL2A1, GMEB1, PROK2, DEF6, TLR2, RNF113A, SRPK1, SELPLG, SYTL3, FMNL1, PLBD1, ARHGAP15, LCP2, NFE2, JAK3, ST20, SNAI3,
VNN3P, CARD8-AS1, CDC42SE1, VASP, CD300C, XPO6, LILRA1, CSF3R, LST1, POLR1H, HLA-B, SASH3, MX2, DYSF, SHKBP1, ICAM3, TRAF3IP3, HCST, ZBP1, FPR1, LINC00324, CRLF3, LPAR2, FFAR2, LILRA2,
DHX34, ISY1, NAIP, CR1, GMFG, SIGLEC14, SLC22A4, CD300LB, IGSF6, ANXA2R, UNC13D, C16orf54, TBC1D10C, TYROBP, COTL1, PTPN22, CXCR1, CYREN, C14orf93, PXN-AS1, TCP11L2, TRIM25, TAGAP, FCGR2A, SLA,
SHISAL2A, RBM22, C3orf86P, H2AC6, SCNM1, STX11, IGFLR1, ARHGDIB, RAB8A, XKR8, RIT1, ARSG, PTPRC, JAML, RFXANK, PYGL, USP10, SLC9A8, ELF4, PIK3CD, C5AR1, GEMIN7, LILRB2, PPP4C, HRH2,
TREML2, RGS18, RUBCNL, TET2, YIPF1, APBA3, TLE3, LINC01270, ARHGAP45, AQP9, VSTM1, SIGLEC9, CWF19L1, RMC1, IFNAR2, ITGAX, CST7, HCAR3, DARS1-AS1, CASP4, LINC01841, TSEN34, GAPT, NHSL2, IL17RA,
SHLD1, FCER1G, RSBN1, H3C4, TTN-AS1, ALOX5, GIMAP2, HBD, IL12RB1, ARID3A, DLEU2, PCED1B-AS1, SIRPB2, PTPN6, DHRS13, TOP3A, DENND1C, ALOX5AP, TRIM21, ITGB2, IKZF1, AGTRAP, PATL2, CPPED1, BATF
